Gene list: Chondroitin sulfate/dermatan sulfate metabolism
Species: Homo sapiens
Database: Harmonizome dataset Reactome Pathways 2014
Link: http://www.reactome.org/PathwayBrowser/#/R-HSA-1793185
Set type: pathway

Genes (50):
IDUA HSPG2 B3GALT6 CHPF GPC1 CHPF2 GPC3 NCAN DCN BGN GPC2 CHST14 DSEL CHST15 SDC4 HYAL1 CSGALNACT1 CHST7 GPC5 CHST9 HEXA AGRN GPC4 CSPG5 GPC6
IDS GXYLT1 BCAN B3GAT2 CSPG4 CHSY3 B4GALT7 CHSY1 CHST12 SDC2 CHST3 SDC1 VCAN SDC3 DSE B3GAT1 CHST13 HEXB ARSB GXYLT2 CHST11 B3GAT3 CSGALNACT2 HYAL3 UST
